# positive regulation of cell migration involved in sprouting angiogenesis

Organism: Homo sapiens
Source: Harmonizome dataset GO Biological Process Annotations 2023
Set type: biological process
Association: gene-biological process associations from curated gene annotations
Measurement: association by literature curation

Any process that increases the frequency, rate or extent of cell migration involved in sprouting angiogenesis. Cell migration involved in sprouting angiogenesis is the orderly movement of endothelial cells into the extracellular matrix in order to form new blood vessels contributing to the process of sprouting angiogenesis. (Gene Ontology, GO_0090050)

Genes (17):
AKT3, ANXA1, CIB1, FGF2, FGFBP1, FOXC2, GATA2, HDAC9, HMOX1, JCAD, KDR, MAP3K3, PIK3C2A, PTGS2, RHOJ, SRPX2, VEGFA

Link: http://amigo.geneontology.org/amigo/term/GO_0090050
